LBX2 (Homo sapiens): relations recorded in curated interaction databases

LBX2 interacts with CDK9 (IntAct/BioGRID) [PMID 32296183]; GFAP (BioGRID) [PMID 33961781]; GGPS1 (BioGRID) [PMID 33961781]; MYC (IntAct) [PMID 21150319]; PREPL (BioGRID) [PMID 33961781]; SPATA33 (BioGRID) [PMID 33961781]; TRPC4AP (BioGRID) [PMID 33961781].